IL36B (Homo sapiens): relations recorded in curated interaction databases

IL36B interacts with BAG3 (BioGRID) [PMID 23824909]; EBF1 (IntAct) [PMID 33179750]; EBF3 (IntAct) [PMID 33179750]; LSM1 (BioGRID) [PMID 33961781]; LSM6 (BioGRID) [PMID 33961781]; RBPJ (IntAct) [PMID 33179750]; ZIC1 (IntAct) [PMID 33179750]; ZIC3 (IntAct) [PMID 33179750].